Organism: Arabidopsis thaliana
Source: AGRIS AtRegNet

Confirmed direct targets, activated, PMID 21753751 (1):
ELF3

Transcription factor: PCL1 (AT3G46640)
